# NDUFS3

Organism: Homo sapiens
Source: Harmonizome dataset Pathway Commons Protein-Protein Interactions
Set type: interacting protein
Association: protein-protein associations from low-throughput or high-throughput protein-protein interaction data
Measurement: association by data aggregation

NADH dehydrogenase (ubiquinone) Fe-S protein 3, 30kDa (NADH-coenzyme Q reductase). This gene encodes one of the iron-sulfur protein (IP) components of mitochondrial NADH:ubiquinone oxidoreductase (complex I). Mutations in this gene are associated with Leigh syndrome resulting from mitochondrial complex I deficiency.[provided by RefSeq, Apr 2009] (NCBI Entrez Gene Database, 4722)

Genes (1390):
AARS1 AARS2 AASS ABCB7 ABCE1 ABCF1 ABHD12 ACACA ACAD9 ACADVL ACAT1 ACLY ACO2 ACOT13 ACOT8 ACOT9 ACP1 ACSL1 ACSL3 ACSL4 ACSM3 ACTB ACTBL2 ACTC1 ACTL6A
ACTN4 ACTR2 ACTR3 ADAMTSL4 ADRB2 AFDN AFG3L2 AGFG1 AGK AGPS AHNAK AIFM1 AIMP2 AK2 AKAP8 AKAP8L AKR1C1 AKR7A2 ALDH18A1 ALDH1B1 ALDH1L2 ALDH2 ALDH3A2 ALDOA ALDOC
ALG1 ALYREF ANKHD1 ANKRD17 ANP32B ANXA1 ANXA2 AP2A1 AP2A2 AP2B1 AP2M1 AP2S1 APMAP APOBEC3C APOE APRT ARAP1 ARCN1 ARF1 ARF4 ARF5 ARF6 ARFGEF1 ARFGEF2 ARHGEF1
ARHGEF2 ARL1 ARL2 ARL8A ARL8B ARPC3 ARPC4 ASNS ASPH ASS1 ATAD3A ATAD3B ATP1A1 ATP1B3 ATP2A2 ATP2B4 ATP5F1A ATP5F1B ATP5F1C ATP5F1D ATP5ME ATP5MF ATP5MG ATP5MK ATP5PB
ATP5PD ATP5PF ATP5PO ATP6V1B2 ATR ATXN10 ATXN2L AUP1 AURKB B3GNT1 BAG2 BAG6 BASP1 BAX BCAP31 BCR BLVRB BMP2K BOLA2 BROX BSG BUB3 BYSL BZW1 BZW2
C1QBP C3 CA4 CACYBP CAD CALM1 CAND1 CANX CAP1 CAPN1 CAPNS1 CAPRIN1 CAPZA1 CAPZB CBL CBX3 CCAR1 CCDC124 CCDC47 CCDC85C CCN1 CCNC CCT2 CCT3 CCT4
CCT5 CCT6A CCT7 CCT8 CD2AP CD59 CDIPT CDK1 CDK19 CELF2 CEPT1 CERS1 CFL1 CHCHD1 CHCHD2 CHCHD3 CHCHD6 CHD4 CHMP2A CHMP4B CHP1 CHTF18 CIP2A CIRBP CKAP5
CLCC1 CLIC1 CLIC2 CLIC5 CLN6 CLNS1A CLPB CLPP CLPTM1 CLPX CLTA CLTB CLTC CNBP CNN2 CNNM3 CNOT1 CNP CNTN1 COASY COMT COPA COPB1 COPB2 COPE
COPG1 COPG2 COQ8A CORO1B CORO1C COX17 COX4I1 COX5A COX5B COX6A1 COX6B1 COX6C COXFA4 CPNE1 CPSF6 CPSF7 CPT2 CSE1L CSNK1A1 CSNK1A1L CSNK2A1 CSNK2B CSTF1 CTSD CTSH
CUL3 CYB5B CYB5R3 CYC1 CYCS CYP51A1 DAB2 DAD1 DAP3 DARS1 DAZAP1 DBN1 DBT DDB1 DDOST DDX1 DDX17 DDX18 DDX20 DDX21 DDX28 DDX39B DDX3X DDX42 DDX47
DDX5 DDX52 DDX6 DECR1 DHCR7 DHRS7 DHRS7B DHX15 DHX16 DHX30 DIAPH1 DIMT1 DIRAS2 DLD DNAJA1 DNAJA2 DNAJA3 DNAJA4 DNAJB1 DNAJB12 DNAJB6 DNAJC11 DNAJC7 DNM2 DNMT1
DPM1 DPYSL2 DRG1 DYNC1H1 DYNC1I2 DYNC1LI1 DYNC1LI2 E2F1 EBNA1BP2 ECH1 ECI1 ECPAS EDC4 EEF1B2 EEF1D EEF1E1 EEF1G EEF2 EFTUD2 EIF2S1 EIF2S3 EIF3A EIF3B EIF3C EIF3D
EIF3E EIF3F EIF3I EIF3K EIF3L EIF4A1 EIF4A3 EIF4E EIF4ENIF1 EIF4G1 EIF4G2 EIF4H EIF5 EIF5B EIF6 ELAVL1 ELOB ELOC ELP1 EMD EMG1 ENO1 EP400 EPB41 EPB41L3
EPHX1 EPN1 EPRS1 EPS15 EPS15L1 ERAL1 ERCC3 ERLIN1 ERLIN2 ESD ESYT1 ESYT2 ETF1 ETFA FAF2 FAM162A FAM186B FANCD2 FANCI FAR1 FARS2 FARSB FASN FASTKD1 FASTKD2
FAU FBL FBN2 FBXW7 FBXW8 FDFT1 FEN1 FERMT3 FKBP4 FKBP8 FLAD1 FLNA FLNB FLNC FLOT1 FLOT2 FN1 FSCN1 FUBP1 FUBP3 FUS G3BP1 G6PD GADD45GIP1 GALE
GALK1 GANAB GAPDH GAR1 GART GCDH GCN1 GDI2 GDPD1 GFAP GID8 GIGYF1 GLDC GLRX3 GLUD1 GMPS GNAI3 GNAO1 GNAZ GNB1 GNB1L GNB2 GNB3 GNPAT GOLGA2
GOLGA7 GP1BB GPAT4 GPM6A GRB2 GRPEL1 GRSF1 GSTK1 GSTO1 GSTP1 GTF2B GTF2I GTF3C1 GTF3C2 GTF3C3 GTF3C4 GTF3C5 GTPBP10 GTPBP4 GZMA H1-4 H1-5 H2AC1 H2AZ2 H2BC11
H2BC12L H2BC13 H3-4 H4C6 HACD3 HACL2 HADHA HADHB HARS2 HASPIN HAUS5 HAX1 HBA2 HBE1 HBG1 HBG2 HBZ HDAC1 HDAC2 HDHD5 HEATR1 HECTD1 HELLS HIGD1A HIP1
HIP1R HK1 HK2 HLA-C HM13 HMGA1 HMGB1 HMGB2 HNF4A HNRNPA0 HNRNPA1 HNRNPA2B1 HNRNPA3 HNRNPAB HNRNPC HNRNPD HNRNPDL HNRNPF HNRNPH1 HNRNPH2 HNRNPH3 HNRNPK HNRNPL HNRNPM HNRNPR
HNRNPU HP1BP3 HSD17B10 HSD17B12 HSP90AA1 HSP90AB1 HSPA1B HSPA5 HSPA6 HSPA8 HSPA9 HSPB1 HSPBP1 HSPD1 HSPE1 HSPG2 HSPH1 HTT HUWE1 IARS1 IDH3A IDH3B IDH3G IDI1 IGF2BP1
IGF2BP2 IGF2BP3 IGF2R IGHG1 ILF2 ILF3 ILK IMMT IMPDH2 INPPL1 IPO13 IPO4 IPO5 IPO7 IPO8 IPO9 IQGAP1 IQGAP2 IQGAP3 IRAK1 IRS4 ISCA1 IST1 ITGA4 ITGA5
ITGAV ITGB1 ITSN2 KANK2 KARS1 KHSRP KIDINS220 KIF2C KLHDC2 KPNA2 KPNA4 KPNB1 KRT1 KRT10 KRT16 KRT18 KRT19 KRT2 KRT31 KRT5 KRT6A KRT8 KRT9 KRTCAP2 LAMP1
LANCL1 LARP1 LARS1 LASP1 LCP1 LDHA LDHAL6A LDHB LETM1 LGALS1 LIMS1 LIMS2 LMAN1 LMAN2 LMBR1 LMNA LMNB1 LONP1 LPCAT1 LRBA LRPPRC LRRC59 LSM12 LSM3 LYPLA1
LYPLA2 LYPLAL1 M6PR MACF1 MACROD1 MACROH2A1 MAD2L1 MAGED1 MAIP1 MALSU1 MAP4 MAPKAP1 MAPRE1 MARS1 MATR3 MAX MBNL1 MCAT MCCC2 MCM2 MCM3 MCM4 MCM5 MCM6 MCM7
MCU MDH2 MDN1 ME2 MED12 MED13 MED13L MED14 MED15 MED16 MED17 MED20 MED23 MED24 MED25 MED26 MED27 MED29 MED4 MED8 MED9 MEMO1 METTL17 MIF MLF2
MLLT11 MMAB MMS19 MMUT MOGS MON2 MOV10 MPP1 MRM1 MRM3 MRPL1 MRPL10 MRPL11 MRPL12 MRPL13 MRPL14 MRPL15 MRPL16 MRPL17 MRPL18 MRPL19 MRPL2 MRPL20 MRPL21 MRPL22
MRPL24 MRPL27 MRPL28 MRPL3 MRPL32 MRPL37 MRPL39 MRPL4 MRPL40 MRPL41 MRPL43 MRPL44 MRPL46 MRPL47 MRPL48 MRPL49 MRPL50 MRPL51 MRPL54 MRPL55 MRPL58 MRPL9 MRPS10 MRPS11 MRPS14
MRPS15 MRPS16 MRPS17 MRPS18A MRPS18B MRPS2 MRPS21 MRPS22 MRPS23 MRPS24 MRPS25 MRPS26 MRPS27 MRPS28 MRPS30 MRPS31 MRPS34 MRPS35 MRPS5 MRPS6 MRPS7 MRPS9 MRRF MRTO4 MSH2
MSH3 MSH6 MSI2 MSN MTA2 MTDH MTG1 MTHFD1 MTIF2 MTPAP MTRES1 MTREX MTX1 MYBBP1A MYC MYH10 MYH9 MYL12B MYL4 MYL6 MYO18A MYO5C MYO9A MYO9B NAA15
NAA38 NACA NAP1L1 NAPA NAPG NARS1 NAT10 NCBP1 NCLN NDUFA10 NDUFA11 NDUFA12 NDUFA13 NDUFA2 NDUFA5 NDUFA6 NDUFA7 NDUFA8 NDUFA9 NDUFAF1 NDUFAF3 NDUFAF4 NDUFB10 NDUFB11 NDUFB3
NDUFB5 NDUFB6 NDUFB7 NDUFB8 NDUFB9 NDUFC2 NDUFS1 NDUFS2 NDUFS4 NDUFS5 NDUFS6 NDUFS7 NDUFS8 NDUFV1 NDUFV2 NDUFV3 NECAP2 NEGR1 NEK9 NGRN NHP2 NIPSNAP1 NLRX1 NME4 NOA1
NOMO1 NOMO3 NONO NOP56 NOP58 NPM1 NPTN NQO1 NSDHL NSUN2 NSUN4 NTM NTPCR NUCLEOLIN NUDC NUDT21 NUP133 NUP153 NUP155 NUP188 NUP205 NUP210 NUP214 NUP93 OAT
OLA1 OPCML OSBPL8 OXA1L P4HA1 PA2G4 PABPC1 PABPC4 PAFAH1B2 PAFAH1B3 PAICS PARK7 PARP1 PARS2 PARVA PARVB PCBP1 PCBP2 PCCB PCM1 PCMT1 PCNA PCYOX1 PDAP1 PDCD10
PDCD5 PDCD6 PDCD6IP PDHA1 PDHB PDIA6 PDK3 PDLIM5 PELO PELP1 PES1 PFDN2 PFKL PFKP PFN1 PGAM5 PGK1 PGRMC1 PGRMC2 PHB1 PHB2 PHF5A PHGDH PI4KA PICALM
PIK3R2 PIKFYVE PIN1 PKM PLEC PLK1 PLOD3 PLP1 PMPCA PMPCB PMVK PNKD PNP PNPT1 POLD1 POLDIP2 POLE POLR1C POLR2A POLR2B POLR2C POLR2H POLRMT PPA1 PPIA
PPID PPIH PPIL1 PPP1CA PPP1CB PPP2CA PPP2CB PPP2R1A PPP2R1B PPP2R5C PPP6C PPT1 PRDX1 PRDX2 PRDX3 PRDX4 PRDX5 PRDX6 PRKAR2A PRKCB PRKDC PRKN PRMT1 PRMT5 PRNP
PRORP PRPF19 PRPF3 PRPF4 PRPF6 PRPS2 PRRC2C PSMA1 PSMA2 PSMA3 PSMA4 PSMA5 PSMA6 PSMA7 PSMB1 PSMB2 PSMB3 PSMB4 PSMB5 PSMB6 PSMC1 PSMC2 PSMC3 PSMC4 PSMC5
PSMC6 PSMD11 PSMD12 PSMD13 PSMD2 PSMD3 PSMD4 PSMD6 PSMD9 PSME3 PSME4 PSMG1 PSMG2 PTBP1 PTCD1 PTCD3 PTGES2 PTGES3 PTOV1 PTPN1 PTPN11 PTPN14 PTPN23 PTRH2 PUF60
PUM1 PUS1 PUSL1 PYCR1 PYCR2 QARS QKI RAB10 RAB11A RAB11B RAB14 RAB1B RAB21 RAB2A RAB35 RAB4A RAB5B RAB5C RAB6A RAB7A RAB8A RAC1 RAC2 RACK1 RAD23A
RAD23B RAE1 RAF1 RAI14 RALY RAN RANBP1 RANBP2 RANBP9 RAP1B RAP2B RARS1 RARS2 RASL10B RAVER1 RBBP4 RBBP7 RBFA RBM12 RBM14 RBM3 RBM4 RBMX RCC1 RCC1L
RCC2 RCN2 RDH11 RDH13 RFC2 RFC3 RFC4 RFC5 RFT1 RHOT1 RHOT2 RNGTT RNH1 RPA1 RPA2 RPL10 RPL10A RPL11 RPL12 RPL13 RPL13A RPL14 RPL15 RPL17 RPL18
RPL18A RPL19 RPL21 RPL22 RPL23 RPL23A RPL24 RPL26 RPL27 RPL27A RPL28 RPL29 RPL3 RPL30 RPL31 RPL35 RPL36 RPL38 RPL4 RPL5 RPL6 RPL7 RPL7A RPL8 RPLP0
RPLP1 RPLP2 RPN1 RPN2 RPP30 RPS10 RPS11 RPS13 RPS14 RPS15 RPS15A RPS16 RPS18 RPS19 RPS2 RPS20 RPS21 RPS23 RPS24 RPS25 RPS26 RPS27 RPS28 RPS3 RPS3A
RPS4X RPS5 RPS6 RPS7 RPS8 RPS9 RPSA RPUSD3 RPUSD4 RSL1D1 RSU1 RTCB RTN4 RTRAF RUVBL1 RUVBL2 S100A7 S100A8 SACM1L SAMM50 SAR1A SAR1B SARS1 SARS2 SART3
SCAMP3 SCAP SCCPDH SCFD1 SCO2 SCRIB SDCBP SDF4 SDHA SDHB SEC22B SEC23B SEC24C SEC31A SEC61A1 SEC61B SEPTIN11 SEPTIN2 SEPTIN7 SEPTIN9 SERBP1 SET SF1 SF3A3 SF3B1
SF3B3 SFPQ SFXN1 SHMT2 SHOC2 SIPA1 SIRPA SKP1 SLC16A1 SLC1A5 SLC25A1 SLC25A10 SLC25A11 SLC25A12 SLC25A13 SLC25A18 SLC25A3 SLC25A4 SLC25A5 SLC25A6 SLC2A1 SLC37A4 SLC3A2 SLC6A1 SLC7A5
SLIRP SLIT2 SMAP2 SMARCA5 SMARCC1 SMC1A SMC2 SMC3 SMC4 SMCHD1 SNAP23 SNAP25 SNAP29 SND1 SNRNP200 SNRNP70 SNRPA SNRPA1 SNRPB SNRPD1 SNRPD2 SNRPD3 SNRPE SNRPF SNU13
SNX3 SPAG5 SPTBN1 SPTLC1 SPTLC2 SQOR SQSTM1 SRI SRM SRP14 SRP68 SRP72 SRP9 SRPRB SRSF1 SRSF2 SRSF3 SRSF6 SRSF9 SSB SSBP1 SSR1 SSR3 SSR4 SSRP1
ST13 STAT2 STAT3 STAT5B STIP1 STMN1 STOM STOML2 STON2 STRAP STT3A STT3B STUB1 STX1A STX1B STX4 STXBP1 STXBP3 SUB1 SUCLA2 SUCLG1 SUPT5H SUPV3L1 SURF1 SV2A
SYK SYNCRIP SYNGR1 SYNJ2BP SYP SYT2 TAF1 TAGLN2 TALDO1 TARDBP TARS1 TARS2 TBC1D15 TBCD TCERG1 TCP1 TECR TEFM TFAM TFB1M TFRC TGM2 THNSL1 THOC2 THY1
TIA1 TIAL1 TIMM10 TIMM21 TIMM23 TIMM50 TK1 TKT TLN1 TM9SF2 TM9SF4 TMED10 TMED2 TMED9 TMEM109 TMEM14C TMEM161A TMEM205 TMEM33 TMLHE TMPO TMX1 TNPO1 TNPO2 TNPO3
TNS2 TOMM22 TOMM34 TOMM70 TOP1 TOP2A TOR1AIP1 TPM3 TPP1 TPR TRABD TRAFD1 TRAP1 TRAPPC3 TRIM28 TRIP13 TRMT10C TRMT1L TRRAP TRUB2 TTC1 TTC27 TTC9C TTI1 TTLL12
TUBA1B TUBA1C TUBA4A TUBB TUBB2A TUBB3 TUBB4A TUBB4B TUBB6 TUBG1 TUBGCP2 TUFM TWNK TXN TYMS U2AF1 U2AF2 U2SURP UBAP2L UBC UBE2C UBE2L3 UBE2M UBE2N UBE2NL
UBE3C UBL5 UBR2 UBR4 UCK2 UFL1 UNC45A UPF1 UQCRC1 UQCRC2 UQCRFS1 UQCRH USP15 USP39 USP7 UTP18 VAC14 VAMP3 VAMP8 VAPA VARS1 VARS2 VASP VAT1 VCAM1
VCL VCP VDAC1 VDAC2 VDAC3 VIM VKORC1 VPS26A VPS28 VPS35 VTA1 WDR36 WDR6 WDR77 WRNIP1 XPO1 XPO5 XPOT XRCC5 XRCC6 XRN1 YARS1 YARS2 YBX1 YES1
YME1L1 YTHDF2 YWHAB YWHAE YWHAG YWHAH YWHAQ YWHAZ ZMPSTE24 ZNF121 ZNF281 ZNF568 ZNG1F ZW10 ZYX

Link: http://www.ncbi.nlm.nih.gov/gene/4722
